Organism: Gallus gallus
Source: Gene Ontology annotations
Aspect: biological process
Evidence codes: IBA biological aspect of ancestor; IEA electronic annotation

Genes annotated directly (1):
- AMH (anti-Mullerian hormone): involved in, IBA; IEA

GO term: Mullerian duct regression
The process in which the Mullerian ducts, primordia of the oviducts, uterus and upper vagina, undergo regression in male embryos.
Identifier: GO:0001880
Parent terms: is a developmental process involved in reproduction; is a anatomical structure regression; part of male sex differentiation
